Organism: Rattus norvegicus
Source: Alliance of Genome Resources disease annotations
Evidence codes: IEA electronic annotation

Associated genes (1):
- Sox10 (SRY-box transcription factor 10): implicated via orthology, IEA based on SOX10 (Hsa), Sox10 (Mmu)

Disease: Waardenburg syndrome type 4C
A Waardenburg syndrome characterized by pigmentary abnormalities of the hair, skin, and eyes, congenital sensorineural hearing loss, and Hirschsprung disease that has material basis in heterozygous mutation in the SOX10 gene on chromosome 22q13.
Identifier: DOID:0110955
Synonyms: Waardenburg syndrome type IVC; WAARDENBURG SYNDROME WITH HIRSCHSPRUNG DISEASE, TYPE 4C; Waardenburg Syndrome With Hirschsprung Disease, Type 4c Waardenburg Syndrome, Type Ivc; WS4C
Parent terms: is a Waardenburg Syndrome Type 4
